TC-32
Homo sapiens, Enrichr library DepMap WG CRISPR Screens Broad CellLines 2019

Set type: genes whose CRISPR knockout reduces the fitness of a cancer cell line
Resource: https://depmap.org/

Genes (450):
ABCB10 ABCG1 ABT1 ACTR3 ADCY3 ADGRA2 ADNP ADSS2 AGBL4 AHCYL1 AIP AKIRIN1 ALG8 ANKRD16 AP3S1 APC ARF1 ARHGEF5 ARHGEF7 ARID2 ARID3A ARPC2 ARSA ASCL5 ASF1B
ASH1L ASH2L ASPM ATF7IP ATIC ATP1B3 ATP5MC1 ATP5MC2 ATXN7L3 BACC1 BAG6 BARHL2 BAZ1B BCAN BCL2L2 BORCS8 BPNT1 BPTF BRAT1 BRD2 BRD8 BTAF1 BTBD9 C12orf56 C16orf86
C19orf25 C19orf67 C1orf74 C3orf38 CASZ1 CBLN3 CBX5 CCDC144NL CCDC74B CCDC78 CCNB1IP1 CCNC CCP110 CDK4 CDKAL1 CDYL CEACAM6 CENPF CENPP CEP152 CEP68 CEPT1 CFAP161 CHD1 CHD8
CHLSN CHP1 CHRNG CHST6 CIRSR CLMP CMIP COG5 COG6 COG7 CRACDL CTAGE1 CTAGE9 CTBP2 CTC1 CTNND1 CUL7 CYB561D2 CYFIP1 DCPS DFFB DHX38 DNAJC30 DND1 DNMT1
DOCK7 DPH2 DPPA2 DPPA3 DPY30 DROSHA DUSP22 E2F3 EAF1 EAPP EED EGLN2 EHMT1 EIF2AK4 EIF4EBP2 ELMO2 ELOA ELOF1 ELOVL1 EMC2 ENKD1 ESCO2 ETV6 EXO1 FBXO28
FBXW11 FCN2 FH FLI1 FLOT1 FOXC2 FOXM1 FPGS FRG1 FRG2C FURIN GABPB2 GBP2 GCSAML GGNBP2 GJC1 GLRX3 GNL1 GOLGA6L6 GON4L GPHRA GPR137 GRID2 GRP GSTM4
GTF3C3 H1-3 H1-4 H2AJ H2BC10 H2BC15 H2BC18 H2BC3 H3-5 H3C1 H3C3 HCFC1R1 HCRTR1 HDHD5 HEATR3 HES1 HJV HOMER3 HSD11B1L HSD17B11 HSPA1A ID2 IGF1R IGF2BP1 IGF2BP2
ILK IMPA1 IMPA2 INO80B INTS12 IP6K2 IPO5 IRS2 ITGAV ITPR1 IWS1 JKAMP JUN KBTBD2 KCNK2 KCTD10 KDF1 KDM4A KHDC1L KIF13A KIF2C KLF7 KMT2A KPNA2 KPNA6
KRTAP10-8 LARP1 LCE1E LIG1 LIG3 LIG4 LIN52 LINC02875 LPGAT1 LRP1B LSM14A LTAP1 LTB4R2 MAEA MAN1A2 MAP10 MAP2K6 MAPK14 MAPKAP1 MARCHF5 MBNL1 MCRS1 MDM2 MED15 MED31
MEN1 MERTK MGAT1 MINDY2 MKRN2OS MOK MRPL37 MRPS15 MRPS2 MRPS28 MSL1 MT1X NAV1 NDUFAF4 NDUFB3 NDUFS1 NFATC2IP NIPAL2 NIPBL NME6 NRN1 NSMCE4A NSUN5 NUP58 OAT
OBI1 OGDH OGFOD1 OGFR OLFM4 OLIG3 OR10J3 OR13F1 OR1E2 OR2L5 OST4 OTUB1 OTX1 OVCA2 OVOL2 PAQR6 PARN PDCL PDE7A PDS5A PDS5B PEF1 PFAS PFDN4 PGCKA1
PHF23 PIGO PIGX POGLUT2 POLE3 POLE4 POLR1G POTEC PPIAL4G PPM1G PPME1 PPP1CC PPP1R14C PPP2R2A PRAMEF5 PRKAR1A PRLHR PRP4K PRPF39 PRR30 PSAT1 PTAR1 PTTG1 PUM3 QRICH1
RAB10 RAB4A RANBP3 RAP2A RAVER1 RBFOX2 RBM33 RBM4 RBM6 RDX RFC1 RFFL RGS2 RHEB RILPL2 RIPK3 RMND5A RNF103 RNF115 RNF152 RNF216 RPIA RPL13A RPS26 RPS6KC1
RPUSD3 SAP130 SDC2 SERF2 SERINC4 SET SFMBT2 SGK1 SGO2 SGPP1 SH3RF2 SHE SIVA1 SLC16A5 SLC25A28 SLC39A10 SLC3A2 SLC44A3 SLC4A5 SLC4A7 SLC7A1 SLMAP SMAGP SMIM2 SMUG1
SNRPB2 SNX32 SOX1 SOX6 SP1 SPG21 SPRING1 SPTLC2 SPTSSA SREK1 SRSF5 SSB ST13 STAG1 STEAP2 STK3 STN1 STT3B STXBP1 SUDS3 TAF1A TAF3 TAF4 TAPT1 TBC1D16
TBC1D28 TBL1XR1 TCERG1L TDP2 TEAD3 TEFM TFPT TIE1 TIGD1 TIPARP TM2D2 TM7SF2 TMCO4 TMED10 TMEM240 TMEM82 TMT1A TOMM7 TPBGL TPH2 TRAM1L1 TREML2 TRIM8 TRIP13 TRMT61A
TRNP1 TSACC TSC22D2 TSR3 TUBA3C TUBA4A TUBD1 TVP23C TXNDC17 TYMS UAP1 UBALD1 UBE2C UBE2E3 UBE2K UBE2Z UBE4B UBIAD1 UCHL5 UCN UTP6 UXS1 VAV2 VPS4A VPS54
WASHC3 WDR86 WDR89 WHAMM WWTR1 XRCC1 XYLT2 YAF2 YTHDF2 ZBED11 ZBTB12 ZC3H11A ZDHHC7 ZEB2 ZGRF1 ZNF133 ZNF174 ZNF205 ZNF273 ZNF335 ZNF33B ZNF695 ZNF816 ZSWIM8 ZZZ3
